negative regulation of cytoplasmic translation
Homo sapiens, Gene Ontology annotations

Any process that stops, prevents or reduces the frequency, rate or extent of cytoplasmic translation.

Identifier: GO:2000766
Parent terms: is a negative regulation of translation; is a regulation of cytoplasmic translation
Regulates: negatively regulates cytoplasmic translation
Child terms with annotated genes: cytosolic ribosome hibernation (4); negative regulation of cytoplasmic translational elongation (2)
Aspect: biological process
Evidence codes: IBA biological aspect of ancestor; IDA direct assay; IMP mutant phenotype; ISS sequence or structural similarity

Genes annotated directly (12):
- ALKBH3 (alkB homolog 3, alpha-ketoglutarate dependent dioxygenase): involved in, IDA PMID:26863196
- CPEB1 (cytoplasmic polyadenylation element binding protein 1): involved in, IMP PMID:18752464; IBA
- CPEB2 (cytoplasmic polyadenylation element binding protein 2): involved in, IMP PMID:18752464; IBA
- CPEB3 (cytoplasmic polyadenylation element binding protein 3): involved in, IBA
- CPEB4 (cytoplasmic polyadenylation element binding protein 4): involved in, IBA
- EIF2AK2 (eukaryotic translation initiation factor 2 alpha kinase 2): involved in, IDA PMID:12882984; IMP PMID:19189853
- FMR1 (fragile X messenger ribonucleoprotein 1): involved in, ISS
- HTATIP2 (HIV-1 Tat interactive protein 2): involved in, ISS
- NMNAT2 (nicotinamide nucleotide adenylyltransferase 2): involved in, IDA PMID:34314702
- PARP16 (poly(ADP-ribose) polymerase family member 16): involved in, IDA PMID:34314702
- RBM24 (RNA binding motif protein 24): involved in, IMP PMID:29358667
- UNK (unk zinc finger): involved in, IMP (occurs in bone marrow cell) PMID:25737280

Further genes annotated to more specific terms (4):
- DAP (death associated protein)
- DAPL1 (death associated protein like 1)
- HABP4 (hyaluronan binding protein 4)
- SERBP1 (SERPINE1 mRNA binding protein 1)
